Organism: Homo sapiens
Source: Probes & Drugs

Targets (13):
- CAWG_05553: cellular pActivity 5.63
- CYP1A2 (cytochrome P450 family 1 subfamily A member 2): biochemical pActivity 5.2
- CYP2C19 (cytochrome P450 family 2 subfamily C member 19): biochemical pActivity 4.75
- CYP2C9 (cytochrome P450 family 2 subfamily C member 9): biochemical pActivity 4.55
- CYP3A4 (cytochrome P450 family 3 subfamily A member 4): biochemical pActivity 4.4
- HTT (huntingtin): biochemical pActivity 4.45
- LMNA (lamin A/C): biochemical pActivity 5.15
- MAPT (microtubule associated protein tau): biochemical pActivity 4.75
- MITF (melanocyte inducing transcription factor): cellular pActivity 4.94
- NPSR1 (neuropeptide S receptor 1): biochemical pActivity 5.0
- RORC (RAR related orphan receptor C): biochemical pActivity 4.55
- TGR: biochemical pActivity 4.4
- TP53 (tumor protein p53): biochemical pActivity 4.8

Compound: PD148351
